# RNA methyltransferase activity

Organism: Homo sapiens
Source: Gene Ontology annotations
Aspect: molecular function
Evidence codes: IBA biological aspect of ancestor; IDA direct assay; IEA electronic annotation; IMP mutant phenotype; ISS sequence or structural similarity; NAS non-traceable author statement; TAS traceable author statement

Catalysis of the transfer of a methyl group from a donor to a nucleoside residue in an RNA molecule.

Genes annotated directly (9):
- BCDIN3D (BCDIN3 domain containing RNA methyltransferase): enables, IDA PMID:23063121; IDA (has output RNAcentral:URS00002F8148_9606; has output RNAcentral:URS00003B7674_9606; part of pre-miRNA processing) PMID:33664453; IBA
- HENMT1 (HEN methyltransferase 1): enables, IEA; ISS; IBA
- MEPCE (methylphosphate capping enzyme): enables, IDA PMID:17643375; IMP PMID:24360279; IBA
- METTL3 (methyltransferase 3, N6-adenosine-methyltransferase complex catalytic subunit): enables, IDA PMID:25799998; IDA PMID:27602518; IDA PMID:29348140; IDA PMID:29506078
- METTL4 (methyltransferase 4, N6-adenosine): enables, IDA PMID:31913360; IBA
- NSUN4 (NOP2/Sun RNA methyltransferase 4): enables, IDA PMID:39019044; IEA
- SPOUT1 (SPOUT domain containing methyltransferase 1): enables, IDA PMID:39962046; IEA
- TGS1 (trimethylguanosine synthase 1): enables, TAS
- TMT1A (thiol methyltransferase 1A): enables, IDA PMID:34980213

Genes annotated directly: enables, IEA (17):
TRMT2B, NOP2, NSUN5P2, NSUN2, NSUN5, TARBP1, NSUN5P1, NSUN3, THUMPD3, TRMT2A, CMTR2, EMG1, CMTR1, NSUN6, MRM1, METTL8, MRM3

Complexes and other annotated entities (2):
- THUMPD2-TRM112 methyltransferase complex: enables, NAS PMID:34948388
- TRMT11 (tRNA methyltransferase 11)

Further genes annotated to more specific terms (44):
- RRP8 (ribosomal RNA processing 8)
- METTL1 (methyltransferase 1, tRNA methylguanosine)
- TRMT11 (tRNA methyltransferase 11)
- FDXACB1 (ferredoxin-fold anticodon binding domain containing 1)
- DIMT1 (DIM1 rRNA methyltransferase and ribosome maturation factor)
- TFB1M (transcription factor B1, mitochondrial)
- FTSJ1 (FtsJ RNA 2'-O-methyltransferase 1)
- PCIF1 (phosphorylated CTD interacting factor 1)
- TRMT44 (tRNA methyltransferase 44 homolog)
- LCMT2 (leucine carboxyl methyltransferase 2)
- TRMT1L (tRNA methyltransferase 1L)
- BUD23 (BUD23 rRNA methyltransferase and ribosome maturation factor)
- FTSJ3 (FtsJ RNA 2'-O-methyltransferase 3)
- ZCCHC4 (zinc finger CCHC-type containing 4)
- FBL (fibrillarin rRNA 2'-O-methyltransferase)
- METTL14 (methyltransferase 14, N6-adenosine-methyltransferase non-catalytic subunit)
- TRMT10A (tRNA methyltransferase 10A)
- MRM2 (mitochondrial rRNA methyltransferase 2)
- TRMT5 (tRNA methyltransferase 5)
- TRMT61B (tRNA methyltransferase 61B)
- METTL15P1 (methyltransferase like 15 pseudogene 1)
- METTL5 (methyltransferase 5, N6-adenosine)
- TYW3 (tRNA-yW synthesizing protein 3 homolog)
- METTL2B (methyltransferase 2B, tRNA N3-cytidine)
- TRDMT1 (tRNA aspartic acid methyltransferase 1)
- TRMT1 (tRNA methyltransferase 1)
- METTL6 (methyltransferase 6, tRNA N3-cytidine)
- TRMT9B (tRNA methyltransferase 9B (putative))
- RNMT (RNA guanine-7 methyltransferase)
- ALKBH8 (alkB homolog 8, tRNA methyltransferase)
- METTL16 (methyltransferase 16, RNA N6-adenosine)
- METTL2A (methyltransferase 2A, tRNA N3-cytidine)
- TRMT10B (tRNA methyltransferase 10B)
- TRMT10C (tRNA methyltransferase 10C, mitochondrial RNase P subunit)
- TYW2 (tRNA wybutosine-synthesizing protein 2)
- METTL25B (methyltransferase like 25B)
- FBLL1 (fibrillarin like rRNA 2'-O-methyltransferase 1)
- TRMT61A (tRNA methyltransferase 61A)
- TFB2M (transcription factor B2, mitochondrial)
- TRMO (tRNA methyltransferase O)
- HPD (4-hydroxyphenylpyruvate dioxygenase)
- METTL15 (methyltransferase 15, mitochondrial 12S rRNA N4-cytidine)
- THUMPD2 (THUMP domain 2 tRNA and snRNA guanosine methyltransferase)
- TRMT13 (tRNA methyltransferase 13)

Identifier: GO:0008173
Parent terms: is a methyltransferase activity; is a catalytic activity, acting on RNA
Child terms with annotated genes: methyltransferase cap1 activity (2); mRNA methyltransferase activity (13); tRNA methyltransferase activity (33); rRNA methyltransferase activity (26); RNA 2'-O-methyltransferase activity (8); RNA cap trimethylguanosine synthase activity (1); snRNA methyltransferase activity (3); methyltransferase cap2 activity (1); RNA 5'-gamma-phosphate methyltransferase activity (1)
